Organism: Homo sapiens
Source: PanelApp Australia gene panels (green: diagnostic grade; amber: borderline; red: low evidence)

Genes on the panel (122):
- FASLG (Fas ligand): green, (biallelic; autoimmune lymphoproliferative syndrome MONDO:0017979) PMID:16627752 PMID:17605793
- GIMAP6 (GTPase, IMAP family member 6): green, (biallelic; Autoinflammatory syndrome MONDO:0019751, GIMAP6-related) PMID:33328581
- FAAP24 (FA core complex associated protein 24): red, (biallelic; Immunodeficiency-associated lymphoproliferative disease, MONDO:0020083, FAAP24-related) PMID:27473539
- STAT6 (signal transducer and activator of transcription 6): green, (monoallelic; Hyper-IgE syndrome 6, autosomal dominant, with atopy and allergies, MIM# 620532) PMID:36758835
- PIK3CD (phosphatidylinositol-4,5-bisphosphate 3-kinase catalytic subunit delta): green, (both monoallelic and biallelic; Immunodeficiency 14B, autosomal recessive, MIM# 619281; Immunodeficiency 14A, autosomal dominant, MIM# 615513)
- STING1 (stimulator of interferon response cGAMP interactor 1): green, (unknown)
- IPO8 (importin 8): green, (biallelic; Vascular aneurysm, immune dysregulation, skeletal anomalies, and skin and joint laxity, MIM# 619472; Loeys-Dietz syndrome-like) PMID:34010604
- CERT1 (ceramide transporter 1): green, (monoallelic; Neurodevelopmental disorder with hypotonia, speech delay, and dysmorphic facies (MIM#616351))
- XIAP (X-linked inhibitor of apoptosis): green, (x-linked; Lymphoproliferative syndrome, X-linked, 2, MIM# 300635) PMID:22228567 PMID:25943627
- NLRP1 (NLR family pyrin domain containing 1): green, (both monoallelic and biallelic; Autoinflammation with arthritis and dyskeratosis, MIM# 617388)
- ARPC5 (actin related protein 2/3 complex subunit 5): green, (biallelic; Immunodeficiency 133 with autoimmunity and autoinflammation	MIM#620565) PMID:37382373 PMID:37349293
- STXBP2 (syntaxin binding protein 2): green, (biallelic; Haemophagocytic lymphohistiocytosis, familial, 5, with or without microvillus inclusion disease MIM#613101) PMID:19804848 PMID:25564401
- AP3B1 (adaptor related protein complex 3 subunit beta 1): green, (unknown)
- PDCD1 (programmed cell death 1): red, (biallelic; Autoimmune disease with susceptibility to mycobacterium tuberculosis, MIM# 621004)
- LIG4 (DNA ligase 4): green, (both monoallelic and biallelic; LIG4 syndrome, MIM#	606593; Immune dysregulation)
- CARD10 (caspase recruitment domain family member 10): red, (biallelic; Immunodeficiency 89 and autoimmunity, MIM# 619632) PMID:32238915
- SAMHD1 (SAM and HD domain containing deoxynucleoside triphosphate triphosphohydrolase 1): green, (unknown)
- SH2B3 (SH2B adaptor protein 3): green, (biallelic; Predisposition to haematological malignancies; Myeloproliferation and multi-organ autoimmunity)
- FAS (Fas cell surface death receptor): green, (unknown)
- CASP10 (caspase 10): amber, (monoallelic; Autoimmune lymphoproliferative syndrome, type II MIM#603909) PMID:34329798 PMID:34384744
- TRAF3IP2 (TRAF3 interacting protein 2): green, (biallelic; Candidiasis, familial, 8, MIM# 615527) PMID:24120361 PMID:31292894
- ATG9A (autophagy related 9A): red, (biallelic; Autophagy-associated immune dysregulation and hyperplasia) PMID:35838483
- RNU6ATAC (RNA, U6atac small nuclear): green, (biallelic; Mendez-Johnson immunoneurologic syndrome, MIM# 621585) PMID:41808409 PMID:40975062
- TNFRSF9 (TNF receptor superfamily member 9): green, (biallelic; Immunodeficiency 109 with lymphoproliferation, MIM# 620282; EBV lymphoproliferation) PMID:30872117
- CTLA4 (cytotoxic T-lymphocyte associated protein 4): green, (monoallelic; Autoimmune lymphoproliferative syndrome, type V, MIM# 616100) PMID:25213377 PMID:25329329
- CD70 (CD70 molecule): green, (biallelic; Lymphoproliferative syndrome 3, MIM#	618261) PMID:28011864 PMID:28011863
- PTPN2 (protein tyrosine phosphatase non-receptor type 2): green, (monoallelic; Autoinflammatory syndrome of childhood, MONDO:0957018, PTPN2-related)
- BLOC1S6 (biogenesis of lysosomal organelles complex 1 subunit 6): green, (biallelic; Hermansky-Pudlak syndrome 9, MIM# 614171) PMID:32245340 PMID:33543539
- LYN (LYN proto-oncogene, Src family tyrosine kinase): green, (monoallelic; Autoinflammatory disease, systemic, with vasculitis, MIM# 620376) PMID:36932076 PMID:36122175
- IL2RA (interleukin 2 receptor subunit alpha): green, (unknown)
- RNASEH2A (ribonuclease H2 subunit A): green, (unknown)
- ELF4 (E74 like ETS transcription factor 4): green, (x-linked; Autoinflammatory syndrome, familial, X-linked, Behcet-like 2 (MIM#301074)) PMID:35748970
- PACSIN1 (protein kinase C and casein kinase substrate in neurons 1): red, (monoallelic; systemic lupus erythematosis; vasculitis) PMID:36622335
- CASP8 (caspase 8): green, (biallelic; Autoimmune lymphoproliferative syndrome, type IIB MIM#607271) PMID:12353035 PMID:25814141
- STAT3 (signal transducer and activator of transcription 3): green, (monoallelic; Autoimmune disease, multisystem, infantile-onset, 1 MIM# 615952; Lymphoproliferation) PMID:25349174 PMID:25038750
- RAB27A (RAB27A, member RAS oncogene family): green, (biallelic; Griscelli syndrome, type 2, MIM# 607624) PMID:10835631 PMID:10704277
- SH2D1A (SH2 domain containing 1A): green, (unknown)
- IL10RA (interleukin 10 receptor subunit alpha): green, (unknown)
- RHBDF2 (rhomboid 5 homolog 2): green, (biallelic; Pneumonia; Colitis) PMID:34937930
- GIMAP5 (GTPase, IMAP family member 5): green, (biallelic; portal hypertension, noncirrhotic, 2 MONDO:0030397) PMID:33956074
- BACH2 (BACH transcriptional regulator 2): green, (monoallelic; Immunodeficiency 60, MIM#	618394; inflammatory bowel disease) PMID:28530713
- STX11 (syntaxin 11): green, (biallelic; Haemophagocytic lymphohistiocytosis, familial, 4 , MIM#603552) PMID:15703195 PMID:16278825
- PIK3R1 (phosphoinositide-3-kinase regulatory subunit 1): green, (monoallelic; Immunodeficiency 36 MIM#616005)
- IL10 (interleukin 10): green, (unknown)
- PRF1 (perforin 1): green, (unknown)
- PPL (periplakin): green, (monoallelic; Eosinophilic esophagitis, MONDO:0005361) PMID:34815391
- PRKCD (protein kinase C delta): green, (biallelic; Autoimmune lymphoproliferative syndrome, type III, MIM# 615559; CVID 9) PMID:23319571 PMID:23666743
- GATA2 (GATA binding protein 2): green, (monoallelic; GATA2 deficiency with susceptibility to MDS/AML (MONDO:0042982)) PMID:26395816 PMID:27169477
- GPR15 (G protein-coupled receptor 15): amber, (both monoallelic and biallelic (but biallelic mutations cause a more severe disease form); inflammatory bowel disease MONDO:0005265) PMID:42259915
- GPR174 (G protein-coupled receptor 174): green, (x-linked; Inborn error of immunity, MONDO:0003778, GPR174-related) PMID:42528559
- TREX1 (three prime repair exonuclease 1): green, (unknown)
- TLR1 (toll like receptor 1): red, (biallelic; Inflammatory bowel disease 32, MIM# 621601) PMID:42048460
- P2RY8 (P2Y receptor family member 8): amber, (monoallelic; Systemic lupus erythematosus, MONDO:0007915, P2RY8-related) PMID:34889940
- RHOG (ras homolog family member G): amber, (biallelic; Genetic HLH, MONDO:0015541, RHOG-related)
- UNC93B1 (unc-93B1 regulator of TLR signaling): green, (both monoallelic and biallelic; Autoinflammatory syndrome, MONDO:0019751, UNC93B1-related)
- CD48 (CD48 molecule): amber, (monoallelic; Inborn error of immunity, MONDO:0003778, CD48-related) PMID:41984595
- TNFSF9 (TNF superfamily member 9): red, (biallelic; Hereditary susceptibility to infections, MONDO:0015979, TNFSF9-related) PMID:35657354
- ITK (IL2 inducible T cell kinase): green, (biallelic; Lymphoproliferative syndrome 1, MIM#	613011; EBV associated B call lymphoproliferation, lymphoma) PMID:19425169 PMID:22289921
- IFIH1 (interferon induced with helicase C domain 1): green, (unknown)
- HAVCR2 (hepatitis A virus cellular receptor 2): green, (biallelic; T-cell lymphoma, subcutaneous panniculitis-like, MIM# 618398) PMID:30792187 PMID:30374066
- SASH3 (SAM and SH3 domain containing 3): green, (x-linked; Immunodeficiency 102, MIM# 301082) PMID:33876203
- CARMIL2 (capping protein regulator and myosin 1 linker 2): green, (biallelic; Immunodeficiency 58, MIM#	618131) PMID:29479355 PMID:28112205
- RNASEH2C (ribonuclease H2 subunit C): green, (unknown)
- FERMT1 (FERM domain containing kindlin 1): green, (biallelic; Kindler syndrome MONDO:0008260) PMID:34512655
- LACC1 (laccase domain multifunctional purine nucleosidase 1): green, (biallelic; juvenile arthritis due to defect in LACC1 MONDO:0032920) PMID:25220867 PMID:27881174
- RASGRP1 (RAS guanyl releasing protein 1): green, (biallelic; Immunodeficiency 64, MIM#618534) PMID:29155103 PMID:28822832
- CD274 (CD274 molecule): amber, (biallelic; Autoimmune disease, multisystem, infantile-onset, 5, MIM# 621235)
- ITCH (itchy E3 ubiquitin protein ligase): green, (biallelic; Syndromic multisystem autoimmune disease due to ITCH deficiency, MONDO:0013245)
- SYK (spleen associated tyrosine kinase): green, (monoallelic; Immunodeficiency-82 with systemic inflammation (IMD82) , MIM#619381) PMID:33782605
- DPP9 (dipeptidyl peptidase 9): green, (biallelic; hatipoglu immunodeficiency syndrome MONDO:0957229) PMID:36112693
- IL27RA (interleukin 27 receptor subunit alpha): amber, (biallelic; Immunodeficiency 134 (Epstein-Barr virus-specific), MIM# 621405) PMID:38509369
- AIRE (autoimmune regulator): green, (both monoallelic and biallelic; Autoimmune polyendocrinopathy syndrome , type I, with or without reversible metaphyseal dysplasia, MIM#240300)
- DOCK2 (dedicator of cytokinesis 2): amber, (monoallelic; Genetic hemophagocytic lymphohistiocytosis MONDO:0015541)
- ZAP70 (zeta chain of T cell receptor associated protein kinase 70): green, (biallelic; Autoimmune disease, multisystem, infantile-onset, 2 MIM#617006) PMID:26783323 PMID:32431715
- FADD (Fas associated via death domain): green, (biallelic; FADD-related immunodeficiency MONDO:0013408) PMID:21109225 PMID:25794656
- IL10RB (interleukin 10 receptor subunit beta): green, (unknown)
- NBAS (NBAS subunit of NRZ tethering complex): green, (biallelic; Haemophagocytic lymphohistiocytosis (HLH), MONDO:0015541) PMID:35902954
- TGFB1 (transforming growth factor beta 1): amber, (biallelic; Inflammatory bowel disease, immunodeficiency, and encephalopathy MIM#	618213) PMID:29483653
- RIPK1 (receptor interacting serine/threonine kinase 1): green, (both monoallelic and biallelic; Immunodeficiency 57, MIM#618108) PMID:30026316 PMID:30591564
- PLCG1 (phospholipase C gamma 1): green, (monoallelic; Immune dysregulation, autoimmunity, and autoinflammation, MIM# 620514) PMID:37422272 PMID:40862571
- GATA3 (GATA binding protein 3): amber, (monoallelic; Immune dysregulation; Hypoparathyroidism, sensorineural deafness, and renal dysplasia MIM#146255)
- LYST (lysosomal trafficking regulator): green, (unknown)
- FGL2 (fibrinogen like 2): amber, (biallelic; Autoinflammatory syndrome, MONDO:0019751, FGL2-related)
- NFATC2 (nuclear factor of activated T cells 2): amber, (biallelic; Lymphoproliferative syndrome, MONDO:0016537, NFATC2-related) PMID:35789258 PMID:38427060
- ITGAV (integrin subunit alpha V): green, (biallelic; Neurodevelopmental disorder with speech delay and behavioural abnormalities, MIM# 621372) PMID:39526957
- AMFR (autocrine motility factor receptor): red, (monoallelic; Inborn error of immunity, MONDO:0003778, AMFR-related) PMID:38277122
- MADD (MAP kinase activating death domain): amber, (biallelic; HLH, enteropathy)
- ADA2 (adenosine deaminase 2): green, (unknown)
- DOCK11 (dedicator of cytokinesis 11): green, (x-linked; Autoimmune disease with immune dysregulation, X-linked (ADMIDX), MIM#301109) PMID:36952639
- NFAT5 (nuclear factor of activated T cells 5): amber, (monoallelic; Immune deficiency disease, MONDO:0003778, NFAT5-related; Recurrent infections) PMID:25667416 PMID:36238298
- DUOXA1 (dual oxidase maturation factor 1): amber, (monoallelic; Inborn error of immunity, MONDO:0003778) PMID:29650690 PMID:39988947
- TLR7 (toll like receptor 7): green, (x-linked; Systemic lupus erythematosus 17, MIM#	301080) PMID:35477763
- AP3D1 (adaptor related protein complex 3 subunit delta 1): green, (biallelic; Hermansky-Pudlak syndrome 10, MIM#	617050; Oculocutaneous albinism) PMID:26744459 PMID:9697856
- FOXP3 (forkhead box P3): green, (unknown)
- PEPD (peptidase D): green, (biallelic; Prolidase deficiency, MIM#170100)
- CD27 (CD27 molecule): green, (biallelic; Lymphoproliferative syndrome 2, MIM#	615122) PMID:22801960 PMID:22197273
- RC3H1 (ring finger and CCCH-type domains 1): red, (monoallelic; Inborn error of immunity, MONDO:0003778, RC3H1-related)
- GNAI2 (G protein subunit alpha i2): green, (monoallelic; Syndromic disease MONDO:0002254, GNAI2-related) PMID:31036916 PMID:40926810
- ADAR (adenosine deaminase RNA specific): green, (unknown)
- DEF6 (DEF6 guanine nucleotide exchange factor): green, (biallelic; Immunodeficiency 87 and autoimmunity, MONDO:0030457) PMID:31308374 PMID:32562707
- SLC7A7 (solute carrier family 7 member 7): green, (biallelic; Lysinuric protein intolerance, MIM#	222700; Hyper-inflammatory response of macrophages)
- JAK1 (Janus kinase 1): green, (monoallelic; Eosinophilia; Eosinophilic enteritis) PMID:28111307
- TPP2 (tripeptidyl peptidase 2): green, (biallelic; Immunodeficiency 78 with autoimmunity and developmental delay, MIM# 619220) PMID:25525876 PMID:25414442
- LRBA (LPS responsive beige-like anchor protein): green, (biallelic; Immunodeficiency, common variable, 8, with autoimmunity, MIM#	614700; Recurrent infections) PMID:22721650 PMID:25468195
- MAGT1 (magnesium transporter 1): green, (x-linked; Immunodeficiency, X-linked, with magnesium defect, Epstein-Barr virus infection and neoplasia, MIM#	300853) PMID:31036665 PMID:25504528
- CTPS1 (CTP synthase 1): green, (biallelic; Immunodeficiency 24, MIM#	615897; Recurrent/chronic bacterial and viral infections (EBV, VZV)) PMID:24870241
- POMP (proteasome maturation protein): green, (monoallelic; Combined immunodeficiency; Autoinflammation) PMID:29805043
- TNK2 (tyrosine kinase non receptor 2): amber, (both monoallelic and biallelic; late onset infantile epilepsy; Mayer-Rokitansky-K ster-Hauser syndrome) PMID:27977884 PMID:23686771
- MAP4K1 (mitogen-activated protein kinase kinase kinase kinase 1): green, (monoallelic; Inborn error of immunity, MONDO:0003778, MAP4K1-related)
- RNASEH2B (ribonuclease H2 subunit B): green, (unknown)
- CBLB (Cbl proto-oncogene B): green, (biallelic; Autoimmune disease, multisystem, infantile-onset, 3, MIM# 620430) PMID:36006710
- TET2 (tet methylcytosine dioxygenase 2): green, (biallelic; Immune dysregulation; Lymphoma) PMID:32518946
- IL2RB (interleukin 2 receptor subunit beta): green, (biallelic; Immunodeficiency 63 with lymphoproliferation and autoimmunity, MIM#	618495; Lymphoproliferation, lymphadenopathy, hepatosplenomegaly, autoimmune haemolytic anae) PMID:31040184 PMID:31040185
- TRAF3 (TNF receptor associated factor 3): green, (monoallelic; Immunodeficiency 132B, MIM# 621096)
- UNC13D (unc-13 homolog D): green, (biallelic; Haemophagocytic lymphohistiocytosis, familial, 3 MIM#608898) PMID:14622600 PMID:16825436
- ACP5 (acid phosphatase 5, tartrate resistant): green, (unknown)
- SOCS1 (suppressor of cytokine signaling 1): green, (monoallelic; Autoinflammatory syndrome, familial, with or without immunodeficiency, MIM# 619375; Early-onset autoimmunity) PMID:33087723 PMID:35976468
- IKZF2 (IKAROS family zinc finger 2): green, (both monoallelic and biallelic; Immunodysregulation with variable immunodeficiency and autoimmunity, MIM# 621233; Immunodysregulation, craniofacial anomalies, hearing impairment, athelia, and ) PMID:34920454 PMID:34826259
- NCKAP1L (NCK associated protein 1 like): green, (biallelic; Immunodeficiency; Immune dysregulation) PMID:32647003
- NBEAL2 (neurobeachin like 2): green, (biallelic; Gray platelet syndrome, MIM# 139090; Immune dysregulation)
- ERN1 (endoplasmic reticulum to nucleus signaling 1): red, (monoallelic; Immune dysregulation)
- IKZF1 (IKAROS family zinc finger 1): green, (monoallelic; Immune dysregulation)

Panel: Disorders of immune dysregulation
This panel contains genes that cause diseases of immune dysregulation, including: - Familial Hemophagocytic Lymphohistiocytosis (FHL syndromes) - FHL Syndromes with Hypopigmentation - Regulatory T Cell Defects - Autoimmunity with or without Lymphoproliferation - Immune Dysregulation with Colitis - Autoimmune Lymphoproliferative Syndrome (ALPS, Canale Smith syndrome) - Susceptibility to EBV and Lymphoproliferative Conditions Updated with the July 2024 International Union of Immunological Societies Inborn Errors of Immunity Committee classifications. This panel was originally developed for the Melbourne Genomics Immunology Flagship by Dr Vanessa Bryant (Walter and Eliza Hall Institute) and Dr Charlotte Slade (Royal Melbourne Hospital).
Parent terms: is a Immunological disorders
